# embryonic ectodermal digestive tract morphogenesis

Organism: Rattus norvegicus
Source: Gene Ontology annotations
Aspect: biological process
Evidence codes: IEA electronic annotation; ISO sequence orthology

The process, occurring during the embryonic phase, by which the anatomical structures of the ectodermal digestive tract are generated and organized.

Genes annotated directly (1):
- Foxf1 (forkhead box F1): involved in, IEA; ISO

Identifier: GO:0048613
Parent terms: is a embryonic morphogenesis; part of embryonic digestive tract morphogenesis; part of ectodermal digestive tract morphogenesis; part of embryonic ectodermal digestive tract development
